# pontocerebellar hypoplasia type 1F

Organism: Caenorhabditis elegans
Source: Alliance of Genome Resources disease annotations
Evidence codes: IEA electronic annotation

A pontocerebellar hypoplasia type 1 characterized by hypotonia, global developmental delay, poor overall growth, and dysmorphic facial features that has material basis in homozygous or compound heterozygous mutation in the EXOSC1 gene on chromosome 10q24.1.

Associated genes (1):
- exos-1 (Exosome complex component CSL4 homolog): implicated via orthology, IEA based on CSL4 (Sce), EXOSC1 (Hsa)

Identifier: DOID:0112331
Synonyms: PCH1F
Parent terms: is a autosomal recessive disease; is a pontocerebellar hypoplasia type 1
